GO term: positive regulation of pyocyanine biosynthetic process
Species: Pseudomonas aeruginosa PAO1
Database: Gene Ontology annotations
Description: Any process that increases the frequency, rate or extent of a pyocyanine biosynthetic process.
Identifier: GO:0062162
Synonyms: positive regulation of pyocyanin biosynthetic process
Parent terms: is a positive regulation of biosynthetic process; is a regulation of pyocyanine biosynthetic process
Regulates: positively regulates pyocyanine biosynthetic process
Aspect: biological process
Evidence codes: IMP mutant phenotype

Genes annotated directly (1):
- rhlR (transcriptional regulator RhlR): involved in, IMP PMID:28715477
